FOXP4
Homo sapiens, miEAA, miRTarBase mature

microRNAs (57):
- hsa-miR-101-3p
- hsa-miR-1255a
- hsa-miR-1255b-5p
- hsa-miR-1273h-5p
- hsa-miR-128-3p
- hsa-miR-149-3p
- hsa-miR-186-5p
- hsa-miR-27a-3p
- hsa-miR-30b-3p
- hsa-miR-3158-5p
- hsa-miR-3192-5p
- hsa-miR-329-3p
- hsa-miR-3612
- hsa-miR-362-3p
- hsa-miR-3678-3p
- hsa-miR-3681-5p
- hsa-miR-3689a-3p
- hsa-miR-3689b-3p
- hsa-miR-3689c
- hsa-miR-3691-5p
- hsa-miR-3919
- hsa-miR-3941
- hsa-miR-3943
- hsa-miR-4313
- hsa-miR-4514
- hsa-miR-4524a-3p
- hsa-miR-4537
- hsa-miR-455-3p
- hsa-miR-4635
- hsa-miR-4645-5p
- hsa-miR-4650-5p
- hsa-miR-4673
- hsa-miR-4690-5p
- hsa-miR-4692
- hsa-miR-4709-3p
- hsa-miR-4728-5p
- hsa-miR-4780
- hsa-miR-4781-5p
- hsa-miR-490-3p
- hsa-miR-493-3p
- hsa-miR-5586-5p
- hsa-miR-603
- hsa-miR-6499-3p
- hsa-miR-650
- hsa-miR-6516-5p
- hsa-miR-6744-5p
- hsa-miR-6779-5p
- hsa-miR-6780a-5p
- hsa-miR-6785-5p
- hsa-miR-6799-5p
- hsa-miR-6849-5p
- hsa-miR-6883-5p
- hsa-miR-7106-5p
- hsa-miR-744-5p
- hsa-miR-759
- hsa-miR-7851-3p
- hsa-miR-8485
